Organism: Danio rerio
Source: Gene Ontology annotations
Aspect: biological process
Evidence codes: IMP mutant phenotype

Genes annotated directly (1):
- duox (dual oxidase): acts upstream of or within, IMP PMID:19494811

GO term: hydrogen peroxide biosynthetic process
The chemical reactions and pathways resulting in the formation of hydrogen peroxide (H2O2), a potentially harmful byproduct of aerobic cellular respiration which can cause damage to DNA.
Identifier: GO:0050665
Synonyms: H2O2 biosynthetic process; hydrogen peroxide anabolism; hydrogen peroxide biosynthesis; hydrogen peroxide formation; hydrogen peroxide generation; hydrogen peroxide synthesis
Parent terms: is a hydrogen peroxide metabolic process; is a reactive oxygen species biosynthetic process
